Organism: Homo sapiens
Source: Harmonizome dataset CTD Gene-Chemical Interactions
Set type: chemical
Association: gene-chemical associations by manual literature curation
Measurement: association by literature curation

Genes (70):
- ADAM10 (ADAM metallopeptidase domain 10)
- ADAM17 (ADAM metallopeptidase domain 17)
- AIM2 (absent in melanoma 2)
- AKT1 (AKT serine/threonine kinase 1)
- ALOX5 (arachidonate 5-lipoxygenase)
- APAF1 (apoptotic peptidase activating factor 1)
- BAX (BCL2 associated X, apoptosis regulator)
- BCL2 (BCL2 apoptosis regulator)
- BIRC3 (baculoviral IAP repeat containing 3)
- CALM1 (calmodulin 1)
- CASP3 (caspase 3)
- CASP8 (caspase 8)
- CASP9 (caspase 9)
- CDH1 (cadherin 1)
- CGB3 (chorionic gonadotropin subunit beta 3)
- CHRNA7 (cholinergic receptor nicotinic alpha 7 subunit)
- CHUK (component of inhibitor of nuclear factor kappa B kinase complex)
- CRYAB (crystallin alpha B)
- DRD2 (dopamine receptor D2)
- EGFR (epidermal growth factor receptor)
- FAS (Fas cell surface death receptor)
- FN1 (fibronectin 1)
- GAP43 (growth associated protein 43)
- GNRH1 (gonadotropin releasing hormone 1)
- HRH2 (histamine receptor H2)
- HTR1A (5-hydroxytryptamine receptor 1A)
- ICAM1 (intercellular adhesion molecule 1)
- IKBKB (inhibitor of nuclear factor kappa B kinase subunit beta)
- IL18 (interleukin 18)
- IL1B (interleukin 1 beta)
- IL6 (interleukin 6)
- IL6R (interleukin 6 receptor)
- JAK2 (Janus kinase 2)
- JUN (Jun proto-oncogene, AP-1 transcription factor subunit)
- KDR (kinase insert domain receptor)
- LHCGR (luteinizing hormone/choriogonadotropin receptor)
- MAPK1 (mitogen-activated protein kinase 1)
- MAPK3 (mitogen-activated protein kinase 3)
- MMP2 (matrix metallopeptidase 2)
- MMP3 (matrix metallopeptidase 3)
- MMP9 (matrix metallopeptidase 9)
- NFKB1 (nuclear factor kappa B subunit 1)
- NFKBIA (NFKB inhibitor alpha)
- NOS1 (nitric oxide synthase 1)
- NOS2 (nitric oxide synthase 2)
- P2RX7 (purinergic receptor P2X 7)
- PARP1 (poly(ADP-ribose) polymerase 1)
- PDGFRB (platelet derived growth factor receptor beta)
- PLA2G4A (phospholipase A2 group IVA)
- PLCG1 (phospholipase C gamma 1)
- PTGS2 (prostaglandin-endoperoxide synthase 2)
- RAB11A (RAB11A, member RAS oncogene family)
- RAB5A (RAB5A, member RAS oncogene family)
- RAC1 (Rac family small GTPase 1)
- RELA (RELA proto-oncogene, NF-kB subunit)
- SCN10A (sodium voltage-gated channel alpha subunit 10)
- SCN11A (sodium voltage-gated channel alpha subunit 11)
- SLC6A3 (solute carrier family 6 member 3)
- STAT3 (signal transducer and activator of transcription 3)
- TBXA2R (thromboxane A2 receptor)
- TGFA (transforming growth factor alpha)
- TGFB1 (transforming growth factor beta 1)
- TNF (tumor necrosis factor)
- TNFRSF10A (TNF receptor superfamily member 10a)
- TNFRSF21 (TNF receptor superfamily member 21)
- TNFRSF25 (TNF receptor superfamily member 25)
- TRPV1 (transient receptor potential cation channel subfamily V member 1)
- VCAM1 (vascular cell adhesion molecule 1)
- VEGFA (vascular endothelial growth factor A)
- XIAP (X-linked inhibitor of apoptosis)

Set: Melitten
Link: http://ctdbase.org/detail.go?type=chem&acc=D008555
